Organism: Xenopus laevis
Source: Alliance of Genome Resources disease annotations
Evidence codes: IEA electronic annotation

Associated genes (2):
- anapc7.S (anaphase promoting complex subunit 7 S homeolog): implicated via orthology, IEA based on ANAPC7 (Hsa)
- anapc7.L (anaphase promoting complex subunit 7 L homeolog): implicated via orthology, IEA based on ANAPC7 (Hsa)

Disease: Ferguson-Bonni neurodevelopmental syndrome
A syndromic intellectual disability characterized by global developmental delay, impaired intellectual development, and hypotonia with early motor delay that has material basis in homozygous mutation in the ANAPC7 gene on chromosome 12q24.
Identifier: DOID:0070677
Synonyms: FERBON
Parent terms: is a autosomal recessive disease; is a syndromic intellectual disability; is a Muscle Hypotonia
